oxidoreductase activity, acting on the CH-CH group of donors, NAD or NADP as acceptor
Caenorhabditis elegans, Gene Ontology annotations

Catalysis of an oxidation-reduction (redox) reaction in which a CH-CH group acts as a hydrogen or electron donor and reduces NAD or NADP.

Identifier: GO:0016628
Parent terms: is a oxidoreductase activity, acting on the CH-CH group of donors
Child terms with annotated genes: Delta24(24-1) sterol reductase activity (2); 2,4-dienoyl-CoA reductase (NADPH) activity (3); fumarate reductase (NADH) activity (1); enoyl-[acyl-carrier-protein] reductase [NAD(P)H] activity (3); dihydropyrimidine dehydrogenase (NADP+) activity (1); enone reductase activity (3); 15-oxoprostaglandin 13-reductase [NAD(P)+] activity (2); 7-dehydrocholesterol reductase activity (1); Delta24-sterol reductase activity (2); very-long-chain enoyl-CoA reductase activity (1); RNA dihydrouridine synthase activity (4); polyprenal reductase activity (1)
Aspect: molecular function
Evidence codes: IEA electronic annotation

Genes annotated directly (2):
- dhcr-7 (7-dehydrocholesterol reductase): enables, IEA
- M106.3 (Prostaglandin reductase 2): enables, IEA

Further genes annotated to more specific terms (20):
art-1 C45G9.2 decr-1.1 decr-1.2 decr-1.3 dhcr-24 dpyd-1 dus-2 F36A2.2 F39B2.3 F48E8.3 fasn-1 mecr-1 mecr-2 srdf-2.1 srdf-2.2 srdf-3 Y37E11B.5 Y7A5A.1 ZK1251.3
